Set: Myopathy cataract hypogonadism
Species: Homo sapiens
Database: Enrichr library Rare Diseases AutoRIF Gene Lists
Set type: genes associated with a disease
Resource: https://amp.pharm.mssm.edu/geneshot/

Genes (16):
- ABHD12 (abhydrolase domain containing 12, lysophospholipase)
- AGK (acylglycerol kinase)
- CHKB (choline kinase beta)
- CLCN1 (chloride voltage-gated channel 1)
- CYP2U1 (cytochrome P450 family 2 subfamily U member 1)
- DDHD1 (DDHD domain containing 1)
- DDHD2 (DDHD domain containing 2)
- DGKE (diacylglycerol kinase epsilon)
- DMPK (DM1 protein kinase)
- PCYT1A (phosphate cytidylyltransferase 1A, choline)
- PNPLA6 (patatin like domain 6, lysophospholipase)
- PTDSS1 (phosphatidylserine synthase 1)
- SCN4A (sodium voltage-gated channel alpha subunit 4)
- SERAC1 (serine active site containing 1)
- SLC29A3 (solute carrier family 29 member 3)
- TAFAZZIN (tafazzin, phospholipid-lysophospholipid transacylase)
